# hearing loss, autosomal dominant 82

Organism: Homo sapiens
Source: GenCC gene-disease validity submissions

Genes (1):
- ATP2B2 (ATPase plasma membrane Ca2+ transporting 2): definitive (autosomal dominant, Ambry Genetics); strong (autosomal dominant, Labcorp Genetics (formerly Invitae)) PMID:15829536 PMID:17234811; strong (autosomal dominant, PanelApp Australia) PMID:15829536 PMID:30535804

Identifier: MONDO:0030719
